Organism: Caenorhabditis elegans
Source: Gene Ontology annotations
Aspect: molecular function
Evidence codes: IBA biological aspect of ancestor; IDA direct assay; IEA electronic annotation

Genes annotated directly (4):
- cku-80 (ATP-dependent DNA helicase II subunit 2;Ku C-terminal domain-containing protein;Ku_PK_bind domain-containing protein): enables, IEA; IBA
- hmg-5 (HMG box-containing protein 5): enables, IDA PMID:14623111
- ceh-37 (Homeobox domain-containing protein;Homeobox protein ceh-37): enables, IDA PMID:12711598
- cku-70 (Ku domain-containing protein): enables, IEA; IBA

Genes annotated directly: enables, IBA (5):
clk-2, D1007.8, rpa-2, rpa-4, smg-6

Further genes annotated to more specific terms (10):
rpa-1, plp-1, rad-50, mrt-1, pot-3, R03H10.6, pot-1, R03H10.7, pot-2, hmbx-1

GO term: telomeric repeat DNA binding
Any molecular function by which a gene product interacts selectively and non-covalently with a telomeric DNA repeat sequence.
Identifier: GO:0042162
Synonyms: telomeric repeat binding
Parent terms: is a sequence-specific DNA binding
Child terms with annotated genes: double-stranded telomeric DNA binding (4); single-stranded telomeric DNA binding (8)
